Set: PMC11048596__F6
Species: Homo sapiens
Database: Harmonizome dataset PFOCR Pathway Figure Associations 2024
Description: Significant Genes Associated with Mortality and Disease Progression in Grade II and III Glioma (Pathway Figure Optical Character Recognition, )
Study: PMC11048596
Link: https://pfocr.wikipathways.org/figures/PMC11048596__F6.html
Set type: pathway
Association: protein-pathway associations extracted from figures in published literature
Measurement: association by literature curation

Genes (10):
APC, BMP2, CER1, CTNNB1, FRAT1, FSTL1, MDM2, SMAD1, SMAD4, SMAD5
